LINC00294 (Homo sapiens): relations recorded in curated interaction databases

LINC00294 interacts with TRIM25 (BioGRID) [PMID 29117863].